Organism: Sus scrofa
Source: Gene Ontology annotations
Aspect: cellular component
Evidence codes: IBA biological aspect of ancestor; IEA electronic annotation

Genes annotated directly (2):
- DNAAF5: is active in, IBA
- DNAAF8: is active in, IBA | located in, IEA

Genes annotated directly: located in, IEA (12):
SPAG1, DNAAF3, WDR18, ZMYND10, DNAI4, DNAAF2, STIP1, DNAAF10, RUVBL1, DNAI1, RUVBL2, DNAAF4

GO term: dynein axonemal particle
An aggregation of axonemal dyneins, their specific assembly factors, and broadly-acting chaperones that is located in the cytoplasm.
Identifier: GO:0120293
Parent terms: is a intracellular membraneless organelle; part of cytoplasm
